usp (ultraspiracle)
Drosophila melanogaster, UniBind robust binding sites

Method: ChIP-seq peaks with a well-placed motif match, within 500 bases of a transcription start site

Genes with a site, most supported first (61):
CG4822, kis, CG7289, lncRNA:CR43704, vri, Hrb27C, Acbp1, CG33298, brwl, lncRNA:CR44149, Taf11, und, Pde11, 297{}407, spi, INE-1{}5329, jing, lncRNA:CR46075, Tsp42Ee, CG1888, Hdc, lncRNA:CR45265, sprt, eEF1alpha1, CG42524,
CG30080, CG42662, CG46433, lncRNA:CR44465, INE-1{}4557, sbb, Dp1, Fkbp14, ago, Tnpo, sgl, asRNA:CR45868, CG4080, Eip75B, CG18135, MESR6, Tirant{}1073, Alh, rdx, Glys, lncRNA:CR45911, fray, SNF4Agamma, RpS19b, CG5854,
Jhbp12, Ald1, asRNA:CR44321, lncRNA:CR31044, sgg, Ubi-p5E, lncRNA:CR45530, lncRNA:CR44619, pdgy, bbx, CG17167
